Organism: Gallus gallus
Source: Gene Ontology annotations
Aspect: molecular function
Evidence codes: IBA biological aspect of ancestor; IEA electronic annotation

Genes annotated directly (2):
- NUS1 (NUS1 dehydrodolichyl diphosphate synthase subunit): contributes to, IBA | enables, IEA
- DHDDS (dehydrodolichyl diphosphate synthase subunit): contributes to, IBA; IEA | enables, IEA

GO term: ditrans,polycis-polyprenyl diphosphate synthase [(2E,6E)-farnesyl diphosphate specific] activity
Catalysis of the reaction: (2E,6E)-farnesyl diphosphate + n isopentenyl diphosphate = a di-trans,poly-cis-polyprenyl diphosphate + n diphosphate.
Identifier: GO:0045547
Synonyms: dehydrodolichyl diphosphate synthase activity
Parent terms: is a prenyl diphosphate synthase activity
